Disease: hypogonadotropic hypogonadism 14 with or without anosmia
Species: Rattus norvegicus
Database: Rat Genome Database disease ontology annotations
Description: A hypogonadotropic hypogonadism that has material basis in heterozygous mutation in the WDR11 gene on chromosome 10q26.
Identifier: DOID:0090087
Synonyms: HH14
Parent terms: is a autosomal dominant disease; is a hypogonadotropic hypogonadism; is a Olfaction Disorders
Evidence codes: ISO sequence orthology

Genes annotated directly (1):
- Wdr11 (WD repeat domain 11): ISO from OMIM; ISO from ClinVar PMID:20887964
